Structure: abdominal dorsal oblique muscle 3 founder cell
Species: Drosophila melanogaster
Database: Alliance of Genome Resources curated wild-type expression
Description: Muscle founder cell that generates an abdominal dorsal oblique muscle 3 fiber (Cox and Baylies, 2005).
Identifier: FBbt:01000611
Parent terms: is a muscle founder cell; part of embryonic abdominal segment

Genes expressed here (4):
- kn (knot): (embryonic stage 11, immunohistochemistry) PMID:22200594; (embryonic stage 11, in situ reporter) PMID:22200594
- Poxm (Pox meso): (embryonic stage 11, immunohistochemistry) PMID:22200594; (embryonic stage 12, immunohistochemistry) PMID:17942482
- slou (slouch): (embryonic stage 11, immunohistochemistry) PMID:22200594
- nau (nautilus): (embryonic stage 11, immunohistochemistry) PMID:22200594
